Natural killer cell, Kidney
Homo sapiens, CellMarker 2.0

Cell Ontology: CL:0000623
Papers: Single-cell transcriptomes from human kidneys reveal the cellular identity of renal tumors. Science (New York, N.Y.) 2018 (PMID 30093597) | Multiplexed droplet single-cell sequencing (Mux-Seq) of normal and transplant kidney. American journal of transplantation : official journal of the American Society of 2021 (PMID 34687145) | Urine Proteomics and Renal Single-Cell Transcriptomics Implicate Interleukin-16 in Lupus Nephritis. Arthritis & rheumatology (Hoboken, N.J.) 2021 (PMID 34783463) | How Many Cell Types Are in the Kidney and What Do They Do. Annual review of physiology 2021 (PMID 34843404)
Tissue: Kidney
Condition: normal

Marker genes (17):
- KLRD1 (killer cell lectin like receptor D1): review (PMID 34843404)
- XCL1 (X-C motif chemokine ligand 1): review (PMID 34843404)
- IFNG (interferon gamma): experiment (PMID 34783463)
- Klre1: review (PMID 34843404)
- NKG7 (natural killer cell granule protein 7): review (PMID 34843404)
- CCL5 (C-C motif chemokine ligand 5): review (PMID 34843404)
- CD7 (CD7 molecule): review (PMID 34843404)
- IL2RB (interleukin 2 receptor subunit beta): review (PMID 34843404)
- GNLY (granulysin): experiment (PMID 34687145)
- KIR2DL3 (killer cell immunoglobulin like receptor, two Ig domains and long cytoplasmic tail 3): experiment (PMID 30093597)
- KLRB1 (killer cell lectin like receptor B1): experiment (PMID 34687145)
- NCR1 (natural cytotoxicity triggering receptor 1): review (PMID 34843404)
- IL32 (interleukin 32): experiment (PMID 34687145)
- NCAM1 (neural cell adhesion molecule 1): experiment (PMID 30093597, 34783463)
- KLRK1 (killer cell lectin like receptor K1): review (PMID 34843404)
- GZMA (granzyme A): review (PMID 34843404)
- PRF1 (perforin 1): experiment (PMID 34783463)
